Organism: Homo sapiens
Source: Harmonizome dataset PFOCR Pathway Figure Associations 2024
Set type: pathway
Association: protein-pathway associations extracted from figures in published literature
Measurement: association by literature curation

Genes (7):
- MAPK14 (mitogen-activated protein kinase 14)
- CDK2 (cyclin dependent kinase 2)
- SIAH1 (siah E3 ubiquitin protein ligase 1)
- PTEN (phosphatase and tensin homolog)
- CTNNB1 (catenin beta 1)
- CCNG1 (cyclin G1)
- MDM2 (MDM2 proto-oncogene)

Gene list: PMC2623309__F1
Multiple feedback loops of p53 pathway (Pathway Figure Optical Character Recognition, )
Study: PMC2623309
Link: https://pfocr.wikipathways.org/figures/PMC2623309__F1.html
